Organism: Homo sapiens
Source: Enrichr library lncHUB lncRNA Co-Expression
Set type: genes whose expression correlates most with the named gene across public RNA-seq samples
Resource: https://amp.pharm.mssm.edu/lnchub/

Genes (100):
TRPV3, DSC3, TMEM154, FAT2, SERPINB5, GPR87, ANXA8L1, SLC10A6, DSG3, MEAK7, USH1G, TENM2, RAET1L, GJB3, JUP, PRRG4, COL17A1, COL7A1, SOWAHC, DSP, GJB6, LTB4R, PERP, BNC1, ULBP2,
PGLYRP3, FANCE, AHNAK2, GJB5, DUSP7, TP63, MAPKBP1, KRT6B, BMAL2, KRT6A, WDR53, GPC1, LTB4R2, GNA15, SFN, SACK1G, CLCA2, SPRR1B, FBXO45, SOX15, MICALL1, KRT16, MAPK6, SLC2A1, TUBA4A,
FZD6, IL20RB, WNT7B, PEDS1, KRT5, PCYT1A, GSDMC, ANXA8, FABP5, KLC3, PARD6G, PPP1R13L, HR, GJB2, IFFO2, ATP1B3, ARTN, TRIM29, REEP4, NECTIN1, IPPK, HAS3, LAMB3, RNASE10, KRT17,
CDCA4, CERS3, FSCN1, CYP27C1, CDH3, PKP1, PKP3, BICD2, ITGB4, NIPAL4, SACK1C, KRT14, KRT6C, CFAP251, S1PR5, PTGFRN, ADGRF4, DSC2, IRF6, ZNF750, HES2, LAD1, CENPP, SACK1B, DENND2C

Set: C5orf34-AS1
